Organism: Mus musculus
Source: miEAA, miRBase Seed family mature

microRNAs (1):
- mmu-miR-3068-5p

microRNA set: UGGAGUU
